GO term: geranyl diphosphate metabolic process
Species: Bos taurus
Database: Gene Ontology annotations
Description: The chemical reactions and pathways involving geranyl diphosphate, the universal precursor of the monoterpenes.
Identifier: GO:0033383
Synonyms: geranyl diphosphate metabolism; geranyldiphosphate metabolic process
Parent terms: is a phospholipid metabolic process; is a terpenoid metabolic process
Child terms with annotated genes: geranyl diphosphate biosynthetic process (2)
Aspect: biological process
Evidence codes: IEA electronic annotation; ISS sequence or structural similarity

Genes annotated directly (1):
- PLPP6 (phospholipid phosphatase 6): involved in, ISS; IEA

Further genes annotated to more specific terms (2):
FDPS GGPS1
